Organism: Homo sapiens
Source: Harmonizome dataset HPO Gene-Disease Associations
Set type: phenotype
Association: gene-phenotype associations by mapping disease genes to disease phenotypes
Measurement: association by data aggregation

Genes (53):
- ACTA2 (actin alpha 2, smooth muscle)
- ACTG2 (actin gamma 2, smooth muscle)
- AMER1 (APC membrane recruitment protein 1)
- ARVCF (ARVCF delta catenin family member)
- ASXL1 (ASXL transcriptional regulator 1)
- BCOR (BCL6 corepressor)
- CCDC22 (CCC complex scaffolding subunit CCDC22)
- CHRM3 (cholinergic receptor muscarinic 3)
- CHRNA1 (cholinergic receptor nicotinic alpha 1 subunit)
- CHRND (cholinergic receptor nicotinic delta subunit)
- CHRNG (cholinergic receptor nicotinic gamma subunit)
- CHST14 (carbohydrate sulfotransferase 14)
- CLMP (CXADR like cell adhesion molecule)
- COMT (catechol-O-methyltransferase)
- DHCR24 (24-dehydrocholesterol reductase)
- DHCR7 (7-dehydrocholesterol reductase)
- DHODH (dihydroorotate dehydrogenase (quinone))
- DYNC2H1 (dynein cytoplasmic 2 heavy chain 1)
- EYA1 (EYA transcriptional coactivator and phosphatase 1)
- FBN2 (fibrillin 2)
- FGFR2 (fibroblast growth factor receptor 2)
- FLNA (filamin A)
- FOXF1 (forkhead box F1)
- GATA6 (GATA binding protein 6)
- GP1BB (glycoprotein Ib platelet subunit beta)
- GPC3 (glypican 3)
- HDAC8 (histone deacetylase 8)
- HIRA (histone cell cycle regulator)
- HMGA2 (high mobility group AT-hook 2)
- KMT2D (lysine methyltransferase 2D)
- LBR (lamin B receptor)
- LEMD3 (LEM domain containing 3)
- LRP2 (LDL receptor related protein 2)
- MED12 (mediator complex subunit 12)
- MKS1 (MKS transition zone complex subunit 1)
- NEK1 (NIMA related kinase 1)
- NIPBL (NIPBL cohesin loading factor)
- NOTCH2 (notch receptor 2)
- NPHP3 (nephrocystin 3)
- PORCN (porcupine O-acyltransferase)
- RAD21 (RAD21 cohesin complex component)
- RAPSN (receptor associated protein of the synapse)
- RFX6 (regulatory factor X6)
- SALL4 (spalt like transcription factor 4)
- SMC1A (structural maintenance of chromosomes 1A)
- SMC3 (structural maintenance of chromosomes 3)
- TBX1 (T-box transcription factor 1)
- TFAP2A (transcription factor AP-2 alpha)
- TP63 (tumor protein p63)
- TTC7A (tetratricopeptide repeat domain 7A)
- UBE3B (ubiquitin protein ligase E3B)
- UFD1 (ubiquitin recognition factor in ER associated degradation 1)
- WASHC5 (WASH complex subunit 5)

Gene list: intestinal malrotation
An abnormality of the intestinal rotation and fixation that normally occurs during the development of the gut. This can lead to volvulus, or twisting of the intestine that causes obstruction and necrosis. (Human Phenotype Ontology, HP_0002566)
Link: http://compbio.charite.de/hpoweb/showterm?id=HP:0002566
